# regulation of epithelial cell proliferation involved in prostate gland development

Organism: Mus musculus
Source: miEAA, miRPathDB GO Biological process mature

microRNAs (2):
mmu-miR-503-5p, mmu-miR-664-3p
